Gene set: Enteritis
Species: Homo sapiens
Database: Harmonizome dataset CTD Gene-Disease Associations
Link: http://ctdbase.org/detail.go?type=disease&acc=MESH:D004751
Set type: disease
Association: gene-disease associations by manual literature curation
Measurement: association by literature curation

Genes (85):
MPO, TNF, CASP3, CAT, BCL2, BCL2L1, IL10, IL1B, CXCL8, IL6, IL1A, BAX, IFNG, SLC7A11, CASP9, CCL2, CXCL1, ICAM1, RELA, CASP8, VCAM1, IL2, DDIT3, PARP1, NOS3,
HSPA1A, SLC3A2, PTGS2, GSR, NFKB1, IL12B, MYC, CTNNB1, NFE2L2, ERBB2, MMP3, CYCS, PCNA, EGR1, FAS, VEGFA, MAGED1, NPPA, FASLG, EGFR, AKT1, ABCG2, CDKN1A, MAPK8, CDH1,
NAMPT, MAPK3, MAPK1, MAPK9, SOD1, MAPK14, GSTP1, CYP2C9, EPO, TP53, HMOX1, TIMP1, HSPA1B, NFKBIA, CYP1A1, F3, AKR1B1, IL12A, ABCC2, CD44, TIMP2, JUN, NCOA3, S100P, SERPINE1,
SOD2, MAP2K4, CD47, IGFBP3, AGT, NGF, TYMP, CCN2, MMP1, IL4
